Organism: Dictyostelium discoideum
Source: Gene Ontology annotations
Aspect: biological process
Evidence codes: ISS sequence or structural similarity

Genes annotated directly (1):
- DDB_G0289993 (acyl-CoA oxidase): involved in, ISS

Further genes annotated to more specific terms (29):
abcD1, abcD2, abcD3, acoA, auh, DDB_G0270990, DDB_G0271340, DDB_G0271866, DDB_G0274339, DDB_G0274585, DDB_G0276065, DDB_G0276245, DDB_G0277477, DDB_G0282341, DDB_G0282495, DDB_G0286669, DDB_G0288735, DDB_G0289147, DDB_G0290557, DDB_G0292402, DDB_G0293354, DDB_G0293542, ech1, echs1, etfa,
etfb, gcdh, mfeA, mfeB

GO term: fatty acid oxidation
The removal of one or more electrons from a fatty acid, with or without the concomitant removal of a proton or protons, by reaction with an electron-accepting substance, by addition of oxygen or by removal of hydrogen.
Identifier: GO:0019395
Parent terms: is a fatty acid metabolic process; is a lipid oxidation
Child terms with annotated genes: fatty acid alpha-oxidation (4); fatty acid beta-oxidation (26)
